Organism: Drosophila melanogaster
Source: Alliance of Genome Resources disease annotations
Evidence codes: IEA electronic annotation

Associated genes (14):
- Spn43Ab (Serpin 43Ab): implicated via orthology, IEA based on Serpini2 (Mmu)
- nec (necrotic): implicated via orthology, IEA based on Serpini2 (Mmu)
- Srp54k (Signal recognition particle 54k): implicated via orthology, IEA based on srp54 (Dre)
- Spn53F (Serpin 53F): implicated via orthology, IEA based on Serpini2 (Mmu)
- Sbds (SBDS ribosome maturation factor): implicated, CEA (PBac{WH}Sbds<f01686>) PMID:34413298; CEA (P{GD13961}unspecified) PMID:33115644; CEA (P{KK102203}unspecified) PMID:33115644; 1 more | implicated via orthology, IEA based on SBDS (Hsa), SDO1 (Sce), Sbds (Mmu), sbds (Dre); IEA based on SBDS (Hsa)
- eIF6 (eukaryotic translation initiation factor 6): implicated via orthology, IEA based on TIF6 (Sce)
- CG33158 (uncharacterized protein): implicated via orthology, IEA based on EFL1 (Hsa), RIA1 (Sce)
- RpL3 (Ribosomal protein L3): implicated via orthology, IEA based on rpl3 (Dre)
- CG4364 (uncharacterized protein): implicated via orthology, IEA based on pes1 (Dre)
- Spn42Db (Serpin 42Db): implicated via orthology, IEA based on Serpini2 (Mmu)
- Spn43Aa (Serpin 43Aa): implicated via orthology, IEA based on Serpini2 (Mmu)
- Spn42De (Serpin 42De): implicated via orthology, IEA based on Serpini2 (Mmu)
- Spn43Ad (Serpin 43Ad): implicated via orthology, IEA based on Serpini2 (Mmu)
- Spn42Da (Serpin 42Da): implicated via orthology, IEA based on Serpini2 (Mmu)

Disease: Shwachman-Diamond syndrome
A syndrome characterized by exocrine pancreatic insufficiency, bone marrow failure and skeletal abnormalities.
Identifier: DOID:0060479
Synonyms: congenital lipomatosis of pancreas; metaphyseal chondrodysplasia, Shwachman type; pancreatic insufficiency and bone marrow dysfunction; SDS; SDS1; Shwachman-Bodian-Diamond syndrome
Parent terms: is a metaphyseal dysplasia; is a exocrine pancreatic insufficiency; is a lipomatosis; is a Congenital Bone Marrow Failure Syndromes
